regulation of postsynapse organization
Bos taurus, Gene Ontology annotations

Any process that modulates the physical form of a postsynapse.

Identifier: GO:0099175
Synonyms: regulation of postsynapse organisation; regulation of postsynapse structure
Parent terms: is a regulation of synapse organization
Regulates: regulates postsynapse organization
Child terms with annotated genes: regulation of dendritic spine morphogenesis (16); regulation of postsynapse assembly (19); regulation of dendritic spine maintenance (4); regulation of postsynaptic density organization (10)
Aspect: biological process
Evidence codes: IBA biological aspect of ancestor; IEA electronic annotation

Genes annotated directly (2):
- ABHD17C (abhydrolase domain containing 17C, depalmitoylase): involved in, IBA
- ABHD17A (abhydrolase domain containing 17A, depalmitoylase): involved in, IBA

Genes annotated directly: involved in, IEA (11):
ADAM10 AKT1 DACT1 DVL1 EPHA7 LRFN2 NRP2 PAFAH1B1 PLPPR4 VPS35 WNT5A

Further genes annotated to more specific terms (47):
- ABHD17B (abhydrolase domain containing 17B, depalmitoylase)
- ARHGAP44 (Rho GTPase activating protein 44)
- ARHGEF15 (Rho guanine nucleotide exchange factor 15)
- ASIC2 (acid sensing ion channel subunit 2)
- CAMK2B (calcium/calmodulin dependent protein kinase II beta)
- CAPRIN1 (cell cycle associated protein 1)
- CAPRIN2 (caprin family member 2)
- CARMIL3 (capping protein regulator and myosin 1 linker 3)
- CASKIN1 (CASK interacting protein 1)
- CBLN1 (cerebellin 1 precursor)
- CDK5 (cyclin dependent kinase 5)
- CDK5R1 (cyclin dependent kinase 5 regulatory subunit 1)
- CRIPT (CXXC repeat containing interactor of PDZ3 domain)
- CRMP1 (collapsin response mediator protein 1)
- CUX2 (cut like homeobox 2)
- CYFIP2 (cytoplasmic FMR1 interacting protein 2)
- DCX (doublecortin)
- DHX36 (DEAH-box helicase 36)
- DOCK10 (dedicator of cytokinesis 10)
- EFNA1 (ephrin A1)
- EPHA4 (EPH receptor A4)
- FYN (FYN proto-oncogene, Src family tyrosine kinase)
- GNA13 (G protein subunit alpha 13)
- GRID2 (glutamate ionotropic receptor delta type subunit 2)
- HOMER1 (homer scaffold protein 1)
- HTR4 (5-hydroxytryptamine receptor 4)
- IL1RAP (interleukin 1 receptor accessory protein)
- LRFN4 (leucine rich repeat and fibronectin type III domain containing 4)
- LRP4 (LDL receptor related protein 4)
- LRRC4B (leucine rich repeat containing 4B)
- LRRK2 (leucine rich repeat kinase 2)
- MAP1B (microtubule associated protein 1B)
- MARK1 (microtubule affinity regulating kinase 1)
- NAE1 (NEDD8 activating enzyme E1 subunit 1)
- NECTIN3 (nectin cell adhesion molecule 3)
- NGEF (neuronal guanine nucleotide exchange factor)
- PPP1R9B (protein phosphatase 1 regulatory subunit 9B)
- PRICKLE1 (prickle planar cell polarity protein 1)
- PTK2B (protein tyrosine kinase 2 beta)
- PTPRS (protein tyrosine phosphatase receptor type S)
- RAC1 (Rac family small GTPase 1)
- RELN (reelin)
- RTN4 (reticulon 4)
- S1PR2 (sphingosine-1-phosphate receptor 2)
- SIPA1L1 (signal induced proliferation associated 1 like 1)
- SRCIN1 (SRC kinase signaling inhibitor 1)
- UBE3B (ubiquitin protein ligase E3B)
